microRNA set: GAGE12D
Species: Homo sapiens
Database: miEAA, miRTarBase mature

microRNAs (1):
hsa-miR-335-5p
